Organism: Homo sapiens
Source: Harmonizome dataset GeneRIF Biological Term Annotations
Set type: biological term
Association: gene-biological term associations from literature-supported statements describing functions of genes
Measurement: association by literature curation

Genes (8):
- CCN1 (cellular communication network factor 1)
- CCN2 (cellular communication network factor 2)
- CCN3 (cellular communication network factor 3)
- GJA1 (gap junction protein alpha 1)
- HIF1A (hypoxia inducible factor 1 subunit alpha)
- PTTG1 (PTTG1 regulator of sister chromatid separation, securin)
- TACC1 (transforming acidic coiled-coil containing protein 1)
- TGFB3 (transforming growth factor beta 3)

Gene list: nov
nephroblastoma overexpressed. The protein encoded by this gene is a small secreted cysteine-rich protein and a member of the CCN family of regulatory proteins. CNN family proteins associate with the extracellular matrix and play an important role in cardiovascular and skeletal development, fibrosis and cancer development. [provided by RefSeq, Feb 2009] (NCBI Entrez Gene Database, 4856)
